# regulation of epidermal growth factor receptor signaling pathway

Organism: Gallus gallus
Source: Gene Ontology annotations
Aspect: biological process
Evidence codes: IBA biological aspect of ancestor; IEA electronic annotation

Any process that modulates the frequency, rate or extent of epidermal growth factor receptor signaling pathway activity.

Genes annotated directly (7):
- MVB12B (multivesicular body subunit 12B): involved in, IBA; IEA
- FER (fer (fps/fes related) tyrosine kinase): involved in, IEA
- WDR54 (WD repeat domain 54): involved in, IEA
- PTPN12 (protein tyrosine phosphatase, non-receptor type 12): involved in, IBA; IEA
- RHBDF1 (rhomboid 5 homolog 1): involved in, IEA
- RHBDF2 (rhomboid 5 homolog 2): involved in, IBA; IEA
- MVB12A (multivesicular body subunit 12A): involved in, IBA

Further genes annotated to more specific terms (32):
- A0A8V0Y0A2
- ADAM17 (ADAM metallopeptidase domain 17)
- ADRA2A (adrenoceptor alpha 2A)
- AFAP1L2 (actin filament associated protein 1 like 2)
- AGR2 (anterior gradient 2, protein disulphide isomerase family member)
- AGT (angiotensinogen)
- CBL (Cbl proto-oncogene)
- CBLB (Cbl proto-oncogene B)
- CCDC88A (coiled-coil domain containing 88A)
- CNOT9 (CCR4-NOT transcription complex subunit 9)
- DGKD (diacylglycerol kinase delta)
- DUSP3 (dual specificity phosphatase 3)
- EGFR (epidermal growth factor receptor)
- GPER1 (G protein-coupled estrogen receptor 1)
- HIP1 (huntingtin interacting protein 1)
- HIP1R (huntingtin interacting protein 1 related)
- ITGA1 (integrin subunit alpha 1)
- MMP9 (matrix metallopeptidase 9)
- NEU3 (neuraminidase 3)
- PDE6H (phosphodiesterase 6H)
- PTPN2 (protein tyrosine phosphatase non-receptor type 2)
- PTPRJ (protein tyrosine phosphatase, receptor type J)
- RAB7A (RAB7A, member RAS oncogene family)
- RALA (RAS like proto-oncogene A)
- RNF126 (ring finger protein 126)
- SACK1B (scaffolding CK1 anchoring protein B)
- SPRY1 (sprouty RTK signaling antagonist 1)
- SPRY2 (sprouty RTK signaling antagonist 2)
- SPRY3 (sprouty RTK signaling antagonist 3)
- SPRY4 (sprouty RTK signaling antagonist 4)
- ZFYVE28A (zinc finger FYVE-type containing 28A)
- ZFYVE28B (zinc finger FYVE-type containing 28B)

Identifier: GO:0042058
Synonyms: regulation of EGF receptor signaling pathway; regulation of EGF receptor signalling pathway; regulation of EGFR signaling pathway
Parent terms: is a regulation of ERBB signaling pathway
Regulates: regulates epidermal growth factor receptor signaling pathway
Child terms with annotated genes: negative regulation of epidermal growth factor receptor signaling pathway (15); positive regulation of epidermal growth factor receptor signaling pathway (18)
